GO term: carbon-oxygen lyase activity, acting on phosphates
Species: Dictyostelium discoideum
Database: Gene Ontology annotations
Description: Catalysis of the cleavage of a carbon-oxygen bond by elimination of a phosphate.
Identifier: GO:0016838
Parent terms: is a carbon-oxygen lyase activity
Child terms with annotated genes: 6-pyruvoyltetrahydropterin synthase activity (1); terpene synthase activity (1)
Aspect: molecular function
Evidence codes: IEA electronic annotation

Genes annotated directly (1):
- DDB_G0291450 (hypothetical protein): enables, IEA

Further genes annotated to more specific terms (1):
ptsA
